arthrogryposis multiplex congenita
Rattus norvegicus, Alliance of Genome Resources disease annotations

A nervous system disease that is characterized by development of multiple joint contractures affecting two or more areas of the body prior to birth.

Identifier: DOID:0080954
Synonyms: amyoplasia congenita; arthrogryposes; Arthrogryposis; arthrogryposis multiplex congenita (AMC); Congenital Arthromyodysplasia; congenital arthromyodysplasias
Parent terms: is a autosomal recessive disease; is a muscular disease; is a physical disorder; is a arthropathy; is a Musculoskeletal Abnormalities
Child terms with annotated genes: distal arthrogryposis (22); ARC syndrome (2); Bruck syndrome (1); lethal congenital contracture syndrome (15); hereditary neuropathy with liability to pressure palsies (1); arthrogryposis multiplex congenita-6 (1); Ehlers-Danlos syndrome musculocontractural type 2 (1); cerebrooculofacioskeletal syndrome 2 (1); cerebrooculofacioskeletal syndrome 4 (1); arthrogryposis multiplex congenita-1 (1); arthrogryposis multiplex congenita-3 (1); arthrogryposis multiplex congenita-4 (1); arthrogryposis multiplex congenita-5 (1); neurogenic-type arthrogryposis multiplex congenita-2 (1); fetal akinesia deformation sequence syndrome (4)
Evidence codes: IEA electronic annotation

Associated genes (14):
- Thoc2 (THO complex subunit 2): implicated via orthology, IEA based on THOC2 (Hsa)
- Nek9 (NIMA-related kinase 9): implicated via orthology, IEA based on NEK9 (Hsa)
- Chrng (cholinergic receptor nicotinic gamma subunit): implicated via orthology, IEA based on CHRNG (Hsa)
- Tnni2 (troponin I2, fast skeletal type): implicated via orthology, IEA based on TNNI2 (Hsa)
- Vps33b (VPS33B, late endosome and lysosome associated): implicated via orthology, IEA based on VPS33B (Hsa)
- Chrna1 (cholinergic receptor nicotinic alpha 1 subunit): implicated via orthology, IEA based on CHRNA1 (Hsa)
- Chrnd (cholinergic receptor nicotinic delta subunit): implicated via orthology, IEA based on CHRND (Hsa)
- Kidins220 (kinase D-interacting substrate 220): implicated via orthology, IEA based on KIDINS220 (Hsa)
- Gle1-ps1 (GLE1 RNA export mediator, pseudogene 1): implicated via orthology, IEA based on GLE1 (Hsa)
- Gle1 (GLE1 RNA export mediator): implicated via orthology, IEA based on GLE1 (Hsa)
- Myh8 (myosin heavy chain 8): implicated via orthology, IEA based on MYH8 (Hsa)
- Gle1l1 (GLE1 RNA export mediator like 1): implicated via orthology, IEA based on GLE1 (Hsa)
- Thoc2l (THO complex subunit 2-like): implicated via orthology, IEA based on THOC2 (Hsa)
- Syne1 (spectrin repeat containing nuclear envelope protein 1): implicated via orthology, IEA based on SYNE1 (Hsa)

Further genes annotated to more specific terms (45):
Mx1, Lgi4, Myh7b, Myh3, Dse, Tpm2, Nup88, Ergic1, Mybpc1, Magel2, Zbtb42, Neb, Rapsn, Fbn2, Gldn, Cyfip1, Adcy6, Pip5k1c, Scyl2, Myh15, Myh6, Tor1a, Vipas39, Adgrg6, Dst,
Erbb3, Ecel1, Met, Ercc2, Myl11, Ercc1, Plod2, Piezo1, Myh7, Musk, Uba1, Dok7, Myh13, Piezo2, Dnm2, Myh4, Cntnap1, Tnnt3, Pmp22, Adamts15
